# asymmetric neuroblast division (GO:0055059)

Organism: Mus musculus
Source: miEAA, GO Annotations indirect mature

microRNAs (12):
- mmu-miR-21a-5p
- mmu-miR-344d-3p
- mmu-miR-344e-3p
- mmu-miR-369-3p
- mmu-miR-374b-5p
- mmu-miR-374c-5p
- mmu-miR-410-3p
- mmu-miR-466n-3p
- mmu-miR-5101
- mmu-miR-669b-5p
- mmu-miR-686
- mmu-miR-692
